Organism: Homo sapiens
Source: Harmonizome dataset InterPro Predicted Protein Domain Annotations
Set type: protein domain
Association: protein-protein domain associations by sequence similarity to domain signatures
Measurement: association by computational motif search

Genes (25):
- NUB1 (negative regulator of ubiquitin like proteins 1)
- TNRC6C (trinucleotide repeat containing adaptor 6C)
- UBAC2 (UBA domain containing 2)
- VPS13D (vacuolar protein sorting 13 homolog D)
- UBQLN2 (ubiquilin 2)
- RAD23A (RAD23 nucleotide excision repair protein A)
- UBAC1 (UBA domain containing 1)
- HUWE1 (HECT, UBA and WWE domain containing E3 ubiquitin protein ligase 1)
- UBQLN4 (ubiquilin 4)
- USP13 (ubiquitin specific peptidase 13)
- UBQLN1 (ubiquilin 1)
- UBAP2 (ubiquitin associated protein 2)
- UBQLN3 (ubiquilin 3)
- UBASH3B (ubiquitin associated and SH3 domain containing B)
- TDRD3 (tudor domain containing 3)
- USP5 (ubiquitin specific peptidase 5)
- LATS1 (large tumor suppressor kinase 1)
- UBE2K (ubiquitin conjugating enzyme E2 K)
- UBL7 (ubiquitin like 7)
- TSFM (Ts translation elongation factor, mitochondrial)
- MARK4 (microtubule affinity regulating kinase 4)
- UBXN1 (UBX domain protein 1)
- CBL (Cbl proto-oncogene)
- CBLB (Cbl proto-oncogene B)
- RAD23B (RAD23 nucleotide excision repair protein B)

Set: Ubiquitin-associated domain/translation elongation factor EF-Ts, N-terminal
Link: https://www.ebi.ac.uk/interpro/entry/IPR000449
